# HB25 (AT5G65410) (part 2 of 5)

Organism: Arabidopsis thaliana
Source: AGRIS AtRegNet

DAP-seq targets, PMID 27203113, continued:
AT4G08033, AT4G11230, AT1G21660, AT4G00315, ALPHA-SNAP1, PGAZAT, AT4G10490, AT5G16300, emb1579, SCN1, AT4G14930, AT5G20970, AT4G33830, AT2G47440, AT1G34380, AT5G06670, SNOR77, TRM19, QUA3, AT5G22400, AT2G43610, AT5G28050, TT7, AT3G42930, AT4G23490,
AT3G13670, AT2G21187, RABA5b, KAS III, AT4G22490, AT3G29340, BBX21, AT5G10150, CLPP6, AT2G34655, ATG8E, AT5G41310, BCCP2, AT1G02210, AT5G23908, AT4G08660, LCR67, AT1G58007, AT5G45640, AT3G51230, AT3G14260, AT3G03670, AT1G26773, SYNC1, AT3G61930,
AT2G38160, AT3G31373, NTRA, MUR4, GNC, CER2, AT1G78150, AT4G29905, IAA30, AT1G48590, AT1G24250, AT1G67600, RLP4, PP2CG1, AT4G17765, AT1G60330, LFR, AT4G09875, AT1G22540, SK2, AT5G28930, AT1G60460, CYP735A2, AT5G02590, AT4G31740,
SRS2, AT1G43570, AT3G27140, AT1G71710, EMB2816, AT1G52540, AT2G39320, AT2G25190, AT4G36925, XPO1B, ZFN2, AMT1;4, AT1G59970, AT3G24927, JAZ3, AT5G26622, LACS2, SWEET9, AT5G05330, AT1G67050, AT1G70860, AT1G58390, AT4G08645, AT2G42425, VIP5,
AT2G31440, scpl48, AT3G17920, AT1G56680, SUB, GSH2, AT5G61610, CEL3, CYP76C5, PTR2, AT2G36730, PRS, VHA-A1, TCP14, AT4G19250, AT4G15000, AT2G18150, VPS2.3, AT1G34400, AT2G18580, AT1G42500, MYB48, AT5G24190, AT3G01015, AT2G27770,
AT3G09680, VPS24.1, AT2G15910, AT1G30050, FRB1, AT4G03940, AT4G19360, GSL05, AT1G78865, AT2G28660, pBRP2, AT5MAT, AT1G02540, AT5G02240, AT1G53050, AT1G17147, EIR1, AT3G10986, AT2G15025, COL5, AT5G59080, AT5G57625, AT2G43960, BLH11, AT1G66900,
AT2G25670, AT5G57830, AT3G32023, GDI1, YUC8, AT4G06748, AT4G30470, AT3G48960, AT4G39820, AT4G36510, AT3G26920, AT5G56960, PP2-B7, GRP9, AT4G06552, OCT1, PEN2, AT1G27250, AT2G20320, LPPepsilon2, AT5G25615, AT4G21950, GAUT9, AT5G40470, HMG1,
AT3G23620, AS1, AT2G42910, AT4G19500, AT4G19010, RBL2, AT3G26130, AT2G21920, AT3G43670, RALFL16, ZFP1, AT4G22870, AT1G77280, AT5G03380, AT1G11590, AT2G12440, AT5G19100, AT5G12323, AT5G17847, AT4G08145, AT5G61660, CYP71B25, SPDS1, AT3G59470, AT5G32613,
AT1G29760, At17.1, AT4G11100, AT2G39851, AT5G18600, AT1G49475, AT5G67390, VSR4, AT5G42146, TL29, MYB3R-3, AT2G11462, MC5, AT2G34150, MEKK1, SADHU5-2, BBM, AT3G56610, AT3G22270, RGF7, AT5G25500, AT5G37170, AT1G09500, AT3G10060, AT5G38565,
AT3G50695, AT5G27160, AFP3, DWF4, AT1G33380, CIPK7, WIH2, KING1, PGDH, AT1G41860, AT5G06020, AT2G24330, AT3G46490, AT3G45920, AT3G45550, AT4G39810, AT3G45230, UMAMIT36, AT2G04135, AT4G19420, AT5G01860, AT3G03770, CST, AT1G78860, AT3G27831,
TOC64-III, AT2G25640, CSLA14, AT5G35918, AT2G21130, PIP5K9, NAC004, AtNug2, AGL96, AT2G13080, AT1G51120, AT5G55180, AT5G57100, AT5G39090, AT3G06125, AT3G48770, AT3G42920, AT3G27900, AT3G55700, AT4G08895, ZIP3, ARFC1, AT1G63295, AT1G37113, AT5G26160,
AT1G12180, BIP2, AT1G01500, AT3G05730, AT2G40110, AT5G51030, BIA1, AT1G36700, AT2G15590, AT1G22170, SK32, AT5G07315, NAC045, AT4G16444, AT1G27200, AT2G05560, MUG1, AT4G36170, AT2G20080, NAKR2, AT2G04090, AT5G26100, AT3G07150, AT3G27328, XRN2,
AT5G56420, AT5G23235, MYB24, INT2, AT1G73550, GPAT7, CIPK22, GolS3, DAR2, TT5, AT1G14040, AT1G75740, ILR2, AT2G16895, AT2G42190, GSTU26, AT3G17190, AT2G17760, AT1G22160, AT5G12270, AT5G46840, AT3G46850, AT5G25320, AT1G08900, AT3G59430,
AT2G17010, GSTU19, AT1G33100, AT2G17590, AT3G03270, AT1G20880, UNE4, NRPC1, AT2G18969, AT1G62310, AT4G23000, AT5G50345, AT3G04150, AT2G32350, AT2G46250, AT5G14920, AT1G61240, QWRF8, AT4G18255, RLP9, bZIP23, MYB59, AT2G06260, ARF16, AT5G35798,
LEA3, AGL14, AT3G50022, AT4G01925, CYP96A4, AT1G21550, AT1G05660, AT4G08593, AT1G22720, AT5G66658, CDF1, TAF5, RTFL20, AT1G62230, MSRB4, AT3G49440, AT3G50340, AT5G03440, NUDT17, RAPTOR2, AT5G63087, AT5G16340, NUP155, AT2G16840, AT5G53900,
GulLO6, GLK2, AT3G49200, AT5G02420, AT4G04120, AT3G62960, NAS4, LAC17, AT5G64100, AT3G14380, AT5G54375, AT1G52695, AT4G15390, AT5G28660, SHV3, BZIP17, AT5G35130, AT1G07728, AT1G10750, CSLD2, CNBT1, AT2G25690, AT5G18980, AT1G61090, AT3G25600,
ATCAD4, AT4G03090, AT1G20300, AT3G12590, WRKY65, AT1G17285, AT3G29768, WIP4, AT5G53486, AT1G14640, AT2G24340, AT1G13360, AT1G68552, AT1G68430, MYB105, AT1G20823, CYP71B22, AT1G72210, QRT2, AT3G33064, LARP1c, RLP38, PDF2.5, AT1G28500, AT4G00872,
MYB42, AT4G33230, AT5G26090, PAR1, AT5G22875, CYN, AT1G66245, AT3G32205, XIG, DMT2, PP2C52, ABCG22, CPA, AT5G42420, AT2G01310, iqd9, SCPL11, TSC10B, AT5G23250, AT2G01050, AT5G34560, AT5G45095, PIFI, AT3G29152, BGAL1,
AT2G11880, AT5G47160, AT5G26220, AT3G05685, AR192, FAF2, AT3G14220, AT2G16690, ABCG8, AT1G70782, AT2G47880, AT1G79150, AT5G35050, GPDHp, TLP6, P5CS2, SNRK2.7, NAC6, AT5G11070, AT2G14535, AMT1;5, XBAT32, AT4G12200, AT4G22470, AT1G09580,
AT2G14290, AT4G19220, AT5G28180, MBD6, AT5G37140, SWEET16, AT1G35333, LOB, AT5G60430, NEET, AT5G28824, XTH32, AT2G18850, RLP42, AT2G09970, AT3G28270, MMT, AT5G65660, AT5G08240, AT4G30350, AT4G25260, TLP10, AT5G25970, AT1G66450, AT1G74360,
AT4G05091, FTIP1, EMB3129, AT3G61560, AT3G14800, CRY3, AT4G02120, AT3G42720, LBD13, AT3G49650, AT5G50150, AT2G23808, AT2G23120, AT1G09650, AT3G22845, AMT1;2, AT5G28550, TIFY10B, ERF14, AT2G31345, AT1G13310, AT3G29385, PLP6, AT3G14190, AT1G13670,
NRT2.3, SULTR3;5, HLS1, PP2-A14, CYCD2;1, AT2G29220, NRT1.5, AT2G15320, AT3G44950, PAP15, AT3G02125, iqd21, AT3G48410, AT2G10260, TBL19, AT3G45690, AT5G54560, AT3G45555, CYP71A12, AT1G42610, AT4G12260, RPP4, AT1G64380, AT4G27270, AT1G69760,
LAS, PETC, RAD52-1, AT5G13181, AT2G28490, AMY3, AT1G61590, AT1G49230, AT2G31240, AT5G21030, AT4G15740, VPS11, DELTA-TIP, AT1G05650, AT1G75620, AT4G08094, OCT2, TRM11, AT2G15000, AT5G40800, DREB26, AT1G30140, AT1G78520, AT5G35111, AT5G07160,
AT1G52343, AT3G50560, AT4G10845, JAZ11, AT5G47290, AT5G10370, AT5G24740, CRF5, IMS2, ATCSLB05, AT3G29690, AT3G20610, CYP78A8, MIR399a, AT1G53070, AT4G16830, MYB36, AT3G31430, DCP1, ARFD1A, AT5G46013, LON3, TRN1, AT5G57670, AT4G18440,
AT5G54460, AT5G28190, AT1G68080, AT4G15860, AT2G05518, AT5G44380, MAPKKK21, AT1G39511, CW14, AT5G65650, AT3G19310, AT2G20463, OEP80, EDS1, TIP4;1, AT4G30380, PLDALPHA1, AT1G27565, AT5G43415, AT3G04903, AT5G40620, AT3G51171, HP6, AT2G15850, AT5G33380,
AT3G19595, AT1G35250, DGK4, AT5G32628, AT1G75880, NANA, AT5G27340, AT2G40580, AT3G19430, DXPS1, TPS8, BOP1, AT1G14710, AT2G17160, AT4G14548, AT2G25120, AT3G10580, AT4G26060, AT3G28790, AT3G30247, MAKR3, CIPK23, AT1G31030, TGG1, AT4G38080,
LAZ5, AT5G54630, AT3G56870, AT3G61680, AT1G27690, AT1G30130, PDE331, ATSIK, AT3G07950, AT1G77765, RHA2B, AT5G40030, AT5G14710, EXPA4, AT5G04860, AT3G13760, WAVE2, AT1G57600, AT5G13590, AT1G69800, SUT4, CNGC15, PRF5, AT5G35341, AT3G30745,
ETO1, LCR16, AT5G38780, AT4G08420, GH3.3, AGL91, AT5G46960, AT1G69030, AT4G09425, AT3G61270, WRKY7, GDU5, AT2G01920, AT3G58250, AT2G06000, SIP2, EMB3147, AAR3, AT4G33620, AT2G36040, AT1G10650, AT3G13857, SESA4, AT5G40155, AT1G07550,
AT1G04570, AT1G04670, AT1G77600, AT2G40008, AT5G30584, RPL, AT3G28956, AT3G29515, AT2G24240, PIP1A, DWF1, AT5G28776, HEMD, AT3G46240, CCD8, CXE5, AT1G08800, SLD1, AT4G28770, AT3G22980, AT2G14880, AT5G37620, AT3G07670, ETC1, AT3G58510,
AT1G46552, RTFL12, AT1G11700, CLE21, MAP1D, AT3G46110, AT4G15242, PIRL6, AT2G27980, ARI12, AT5G37900, CSLB02, RING1A, DPB2, AT1G43580, AT1G26921, AT4G10280, AT5G51340, AT1G78250, AT3G51670, AT1G11300, AT4G11900, AT3G01870, AT2G16385, AT4G12220,
AT3G17140, RTFL8, AT2G27240, AT3G42110, STY2, AT3G27210, RK3, AT3G16930, AT1G16635, AT3G45080, AT2G03300, DCP5-L, ATATH8, MYB28, AT2G30670, AT5G14690, AT2G24310, AT5G41300, AT1G64470, AT2G28790, AT5G41620, AT1G51230, CSDP1, ABCC13, AT5G61190,
AT3G47190, AT1G46120, AT2G42100, AT5G15140, AT4G00905, BGLU45, AT2G05190, TKPR2, AT4G19160, AT1G50630, DAW1, HAT3, AT5G61290, WRKY53, AT1G03590, AT4G33420, AT2G22145, MEA, AT5G37475, AT1G57565, AT5G66260, DRP4C, AT2G24440, AT2G37980, AT4G13505,
AT4G22560, WAVH2, DR4, NAP12, SWEET11, AT1G35700, TOM20-3, AT1G17744, RBL1, AT3G24615, AT5G56530, AT5G57770, DEK1, AT3G42860, FBS4, GUS3, EDA31, AT5G47620, AT5G25950, AT2G45590, AT5G33428, AT4G29930, ASG4, AT3G10760, UBQ14,
AT4G05505, TSB1, AT1G15015, AT5G46820, AT1G26290, MSRB2, AT4G14251, AT5G48430, AT3G18350, EXO70H7, AT5G63230, AT4G15975, LCR26, SCL1, ERF11, AT1G04171, SPD1, TT10, AT2G11440, AT1G33180, IDL1, AT5G46810, LCR18, AT3G10595, AT5G54970,
AT5G61400, GER3, PGL5, PLL1, TCP5, PAP19, AT4G39420, AT1G07128, AT1G23510, AT5G41900, ABCB19, AT5G14980, TAT3, AT4G24300, PLC9, AT3G42791, ORC3, AT3G32925, AT5G44680, AT2G15740, GC6, AT4G23895, AT2G31141, AT1G43980, AT4G22190,
AT3G16530, WRKY46, GGPS4, AT1G67780, AT2G10557, AT4G10450, MDH, AT1G47780, AT1G09245, AT2G25312, AT3G30760, AT1G26796, AT3G06870, DUF9, AT3G17998, GOS12, AT4G08580, AT3G05440, AT2G47890, AT5G19090, AT4G00290, AT3G23750, AT4G01245, AP4.3A, AT5G44770,
PROPEP6, AT1G66620, AT5G27705, LURE1.3, AT5G03660, AT1G55590, SGF29a, AT4G35710, AT1G70944, AT2G03790, AT1G50730, AT5G40590, AT1G77090, HMT-1, AT2G02520, AT2G42270, BON2, RALFL10, AT3G20557, MIR169b, AT3G21490, AT4G07795, AT5G28040, ERD5, AT3G47295,
AT2G26970, AT1G07485, AT1G32710, AT1G44094, CAX3, AT5G19740, AT1G68140, FRO1, AT3G14560, AT4G16024, AT3G04020, MYB106, GLIP3, NCED6, AT5G25010, AT2G01410, AT1G68490, AT1G24130, UBC4, AT4G20730, GTL1, AT4G14000, AT3G44780, AT3G28985, UMAMIT6,
PYL2, EMB2083, AT4G11355, AT1G36300, AT1G54500, AT1G21800, AT1G80325, AT2G19250, AT5G61865, AT4G36580, AT4G09731, CRF6, AT1G61620, AT1G47410, ABAP1, HD2C, ALB3, SADHU5-1, AT3G10015, AT4G03811, AT1G11060, PATL2, AT5G19030, AT2G04200, NPY3,
NRPB3, TGA9, AT1G32420, AT1G22440, AT5G01260, ARI16, SCRL3, CXE16, NAT7, AT1G67200, CGLD27, NET4A, AT1G05280, AT4G10390, AT5G02460, AT5G34849, AT2G36650, AT5G65370, AT2G33890, AT3G49460, ILA, AT2G35580, AT5G64552, AT4G16070, AT1G32250,
AT2G23067, AT5G64480, AT1G30945, AT1G71691, NIR1, AT2G23834, VDAC5, AT1G63300, ARF10, AT3G33575, XIP1, AT4G08151, AT2G14790, AT2G47540, VIIIA, IQD19, AT3G59930, AT5G20700, AT1G69420, AT5G37250, AT4G23610, AT2G03810, RR22, AT5G48740, MYB109,
CYCB2;1, DMR6, ALPHA-VPE, FIP37, DEG2, AT4G07750, AT1G64840, AT5G60750, AT4G10925, TDR1, AT3G23650, AT5G51845, MYB100, IIL1, AT2G22580, AT1G20040, PID, IAA1, TBL45, EB1B, HSD6, AT4G11190, AT2G10910, AT2G07210, DEG3,
AT3G46020, bHLH38, AT5G55410, AT3G13560, FLP, AT4G07862, AT1G72240, CYP707A1, PAP8, BSL3, AT1G34570, AT1G30757, AT5G29560, AT2G17600, AT3G02430, UBC6, AT2G47320, TBL4, AT1G76520, AT1G32460, AT4G11213, AT5G45190, CMPG1, PDK, BRX-LIKE3,
AT3G56280, AT5G28926, CHX20, GDU2, CuAO1, MYB6, ATL63, AT1G27385, AT3G49930, AT4G25672, AT5G27730, AT3G62000, AT1G62880, AT5G39880, PUB39, AT4G06538, AT1G58040, AT4G24060, AT5G42660, SK3, AT2G46000, AT3G45200, BBX15, AT1G26370, AT1G52565,
AT1G24095, AT1G14090, CYP71B33, VND7, VLN4, AT5G10770, AT4G39960, CHX25, AT3G51750, AT1G50603, AT3G10040, DIS2, LSH2, AT5G29635, YUC2, MIR2111b, AT2G06580, AT4G16140, AT1G60400, AT5G62065, AT5G38610, AT1G74010, MEE27, AT1G73340, AT2G02620,
SEC61 BETA, AT3G27600, AT1G71360, AT4G01650, AT4G15970, NF-YB10, WPP2, AT5G08200, AT4G34588, AT1G29650, AT1G68440, SRT1, AT3G18170, MYB30, RCI3, RNR2A, AT2G24550, AT1G52320, AT2G13975, LBD21, AT3G30834, AT5G02450, MLP165, CINV1, scpl5,
AT3G54310, NAC3, CTC1, AT4G24600, AT4G04255, GASA6, ELF5A-1, AT1G45332, AT3G05610, MIR863, AT5G17500, AT5G59490, AT1G44820, AT3G42478, PAP7, APT4, AT1G31720, TTL3, CYCD1;1, ANN6, AT4G07810, AT1G41855, AT5G59330, AT1G28620, PLA2-ALPHA,
AT2G06750, VGT1, DCF, SWEET4, AT1G08580, AT5G46580, AT1G21920, AT3G27027, AT1G78260, AT2G13706, AT5G57070, AT1G22000, BGL2, AT2G29060, AT2G22380, RABG3E, VAMP724, PME31, AT5G58520, AT1G35663, AT2G31220, AT4G10200, AT5G52495, GolS7, AT2G04710,
MLO9, AT3G49220, AT1G36580, AT2G19530, AT3G33065, AT5G37473, AT2G44780, NDPK2, AT2G28120, AT4G26660, AT5G02550, ABCG38, GSTU9, AT5G35601, AT4G01505, MIS12, SRS7, HKL3, AT5G18550, AT4G39780, AT1G65485, AT3G23480, AT5G60150, AT2G04460, AT5G20810,
AT1G44478, AT3G28280, AT5G35775, PDIL1-5, AT3G16700, NAC015, AT2G13431, SYN2, AT1G61550, AT4G09587, AT1G67130, AT4G10815, AT2G20625, AT3G28990, AT1G05020, RAP2.1, AT5G42500, AT3G54940, PIRL1, AT5G26960, AT3G53830, AT5G01849, AAP7, ABI5, AT5G41490,
AtS40-3, AT14A, AT2G33006, AT4G01580, PMEPCRA, LCR60, AT2G44300, AT1G21990, ZIP5, AT2G15710, AT5G59020, VDAC2, AT5G50175, DJ1F, RABA2b, SCRL1, APX1, AT5G49140, AT1G48100, ABCC2, AT5G24600, SK16, AT2G39870, AT2G24170, AT1G14220,
AT3G26747, AT1G64730, AT3G50850, AT5G11930, AT4G02300, AT1G75163, AT1G36440, AT2G41730, AT1G20550, AT5G35337, RR1, SFH12, PSKR1, AT1G45256, AT5G10890, EBS1, AT4G23780, AT3G13010, AT4G16610, CBP60G, AT1G53210, E1 ALPHA, AT3G60940, AT3G50940, CDF2,
AT1G37120, AT2G41905, AT1G33810, PGN, OPT2, BRL2, OLEO2, CAX2, bZIP42, AT5G34810, DOT2, AT1G36950, SEH1H, AT1G47670, NRT1.7, AT1G55050, HTR11, PRA7, XTH20, AT2G38790, AT3G20160, AT2G10256, CESA2, NAC074, NAC023,
AT4G25940, AT3G43431, AT3G11180, emb1379, SVL1, MYB2, AT1G08170, AT3G15830, AT4G39795, AT3G23910, AT5G28830, AT5G13917, LTPG1, AT5G10660, AT1G68400, AT2G18360, AT3G24420, AT1G62301, AT2G44250, NF-YB11, AT5G37360, SKS6, CYP78A7, SRF7, AT3G28220,
AT2G36860, AT3G03680, AT2G05780, AT5G03510, CRF10, AT3G14830, AT2G23330, AT3G43870, FKF1, AT3G26610, AT4G33870, AT1G11380, AT5G27810, LAC2, CYP71A20, AT5G28765, FOLB2, AT1G23130, BGLU44, AT1G75610, SQE6, KT1, PIMT2, AT1G51175, AT4G24170,
AT5G14360, CYP78A9, AT1G43195, AT4G14060, AT3G22970, AT5G24820, IPT7, UBQ6, AT4G23493, AT1G61795, CYP702A3, PUM18, RBP31, AT5G50450, NHL12, TFL1, AT3G28650, KCS3, AT3G13435, AT1G47317, AT5G10110, AT3G27700, PAN, PAO5, AT2G09956,
AT2G07630, AT1G77580, AT3G14280, AT4G04340, MIR161, MBP2, AT4G10950, PPD1, WIP5, AT1G05430, AT1G26680, PLP9, AT1G51980, RR12, ABCC10, AT3G17560, XPL1, SAL2, AT1G30016, AT3G59480, ZFP2, SAG20, AT4G22320, PKT3, BXL3,
CID10, FBH2, AT4G22820, AT5G40020, CYP71A25, AT5G67455, GLR2.4, AT2G03935, SWEET7, AT2G43340, IRX12, SPA1, AtHB23, GRF8, LPP4, AT5G55210, AT5G16230, AT3G17250, AT5G23903, VAG2, AT5G28630, FAC1, AT1G47278, AT2G02910, PRE5,
BAG2, AT5G39220, AT4G27885, AT5G38720, NOI, AT4G36820, AT3G61300, AT3G42650, RAD23D, AT5G22700, dNK, AT3G02840, AT4G36590, AT4G09644, AT5G28823, CYP71B2, AT2G15600, HAI1, AT4G21360, AT3G52565, AT5G28288, AT3G03240, AUF2, ALDH2B4, AT1G26190,
AT5G42635, LSH1, AT2G26267, AT3G20650, AT2G10253, BGLU43, LRB1, AT2G44770, AT3G57540, AT5G44574, AT3G29077, AT2G11330, AT2G05090, AT1G10770, AT2G35260, AT5G57035, AT3G20450, AT4G00880, AT5G17700, SFR6, SUS1, NPC4, THE1, HDG9, AT5G26731,
AT1G72420, AT4G31430, AT5G38460, AT4G16008, SRS4, LCBK1, RPI2, JLO, DEG15, AT5G38930, TAF4B, AT1G13608, AT5G44005, RTFL14, AT2G28010, AT1G53635, AT1G02813, AT2G44370, AT3G28980, CIP1, AT4G07515, AT3G42713, NAI1, RIE1, AT3G57420,
AT3G29636, SDR3, UPL5, SEP3, TPS14, AT1G63590, PAP13, MAPKKK17, AT3G29110, AT5G26610, BLH3, AT5G52880, KUF1, AT2G10530, ORP1D, AT3G10990, QWRF4, AT5G37380, SUC7, ATXR5, AT4G27850, AT5G02580, AT5G32610, TGA3, AT1G16670,
AT4G13680, AT2G19200, AT4G04460, AT3G45110, AGO1, QWRF9, AT1G18850, AT4G04693, BON1, AT5G38230, sks7, AT4G37820, TPS4, AT2G16240, AT1G05540, IP5PII, OSB3, MIRO3, AT4G15061, CWINV2, NIP5;1, AT5G22920, AT3G18620, NTMC2T6.1, RUB1,
AT5G07360, AT5G25451, AT4G08850, PSY1R, BPS1, AT2G10970, AT4G14050, UBQ8, MUB1, AT1G47470, AT1G32740, RTFL4, AT1G80580, AT5G01800, AT3G19320, AT3G49550, ERF8, ZW9, AT1G56390, AT5G16520, AT1G80940, AT5G54165, AT1G32280, AT5G46720, AT2G19140,
AT5G48590, AHP4, CYP87A2, MAPKKK19, AT3G23770, ADAP, AT2G36030, AT5G18450, AT5G48710, AT1G70400, AT1G62970, ZAT7, AT1G53035, AT5G34920, CLC-C, PDC3, AT2G36970, AT3G59845, PDF1.2c, AT5G38005, AT3G04180, AT2G41930, ARF14, AT5G18500, CIB1,
AT1G49060, PROPEP1, MIR169a, AT1G32160, AT5G42690, AT4G30400, EIN2, ARI15, RSL2, CCS52A2, EDA11, AT2G02835, AT1G61850, ADS2, AT1G71870, AT3G47480, AT4G34600, CYP78A5, AT4G24630, AT2G35090, AT1G64300, EXL4, AT2G42300, AT5G38270, TRA2,
AT3G31314, UMAMIT43-psi, AT2G07090, KCO1, AT1G12130, AT4G04630, AT4G23970, AT1G77940, AT5G62300, AT2G41910, AT1G54575, AT2G04063, AT4G09290, AT1G55830, AT1G33102, TRM33, AT2G30720, SCRL27, MC6, SK21, AT5G66770, AT1G73760, AT5G44360, AT2G16575, AlaAT1,
LACS4, ECR1, AT5G35923, AT2G12640, RCI2A, AT1G52370, AT3G16432, AT5G38310, AT4G08038, CHR34, AT1G52750, TRM14, AT3G04440, AT3G29050, LAC16, AT4G17790, UBP12, AGP13, AT5G54720, AT2G41380, AT1G75090, BEN1, AT2G20613, RSR4, FPF1,
scpl22, AT3G42203, GATL6, AT1G56060, AT3G22421, ABCC11, AT3G62630, NAC058, AT4G35120, AT1G49200, AT2G33160, TBL33, AT3G17710, WRKY17, AT4G28410, AT5G12060, ATXR2, ATERDJ3B, AT1G12340, AT5G44572, AT2G36690, LOG1, NRT2.6, AT4G08680, AT1G32090,
AT2G11600, AT4G20080, AT2G32550, LAX3, AGP31, AT5G01280, AT4G25090, AT5G33715, AT1G56100, AT4G06572, AT3G30540, AT2G06450, AT3G21690, AT3G44700, AT3G28923, AT3G43358, AT3G32040, AT2G03510, MBF1C, AT1G72780, AT1G79520, NF-YC5, AT2G39860, AT1G50720, AT2G07620,
AT4G27652, AT1G30690, AT5G03370, LGT9, AT5G55780, AT2G11280, AT3G07320, AGP5, AT3G28840, TBL23, AT4G24805, AT1G60480, SLAH3, AT3G44980, HCHIB, AT3G13990, AT4G02487, AT4G19925, FAR7, MIOX1, BRXL1, AT3G13900, FUS6, CESA4, DOF4.7,
AT5G43680, CID11, AT5G66150, AT4G24130, AT1G19000, EPF2, AT5G35356, AT2G26500, WPP3, AT1G67645, AT5G67290, AT2G01990, AT4G04320, AT1G32360, AT3G30843, MIR839, PSRP6, AT1G22403, AT5G02430, AT1G12190, AT1G34320, AT3G46270, CYP89A6, AT4G23370, AT3G07660,
AT2G29810, AT1G12170, AT1G52610, AT1G10410, AT4G14226, SRF8, AT5G41450, UMAMIT29, AT2G03700, CYP86A2, AT5G53490, GH9B17, AT4G07770, AT4G09810, AT1G63840, AT1G51990, AGL13, AT5G24680, SEP2, AT5G37550, GT2, RCY1, AT3G56580, AT3G23690, PRF1,
AT1G77150, AT2G14690, AT5G27967, TET9, AT5G62900, AT4G02190, AT5G33253, BBX27, OFP6, AT5G52670, AT4G14020, AT2G17540, AT5G66820, AT5G14030, AT4G17070, AT3G45840, MLP34, BGAL3, AT2G27540, AGC1.5, AT5G59530, AT5G50170, AT3G45940, AT1G58265, TTL1,
AT1G34160, AT1G33930, AT1G29020, AT5G19240, AT1G56620, AT5G63300, AT2G11170, AT2G35615, AT5G62620, AT2G16190, UXS1, AT2G15260, AT1G72510, NRT1:2, AT4G08345, AT4G05240, AT4G28000, LIG6, AT3G50150, AT3G58570, AT3G61500, AT5G04120, KNU, NUDX1, AT3G45340,
AT1G70270, AT4G26120, AT4G03820, AT4G15980, AT4G18375, AT5G08570, MIR172b, AT1G62978, HSL1, AT5G06125, AT5G13720, AT4G18570, AT2G24693, AT1G50930, RABA5d, MMZ1, AT5G28487, MEE47, AT1G18780, CPK4, AT5G55650, GH9B7, SCO1, AT2G22821, AT5G28260,
AT2G43140, AT3G52550, WRKY39, AT1G63010, AT5G42957, AT1G70390, ABCI21, AT5G23280, AT2G23910, AT4G15710, AT5G43035, AT1G03540, EMB1444, AT1G50954, CRY1, TGA10, AT1G70505, PGSIP5, AT1G54460, MUR1, AT2G11400, NAC012, AT1G28190, AT1G29830, AT1G61760,
AT1G27670, AT5G65340, AT3G53640, AT2G11510, AT1G15060, AT1G50650, AT5G42570, SADHU1-2, WIN1, AT4G05630, LCR57, AT2G21725, LCR37, AT1G68340, FIB, SNX1, AT1G22060, AT4G33710, AGK2, AT5G63460, AT4G18950, AT1G51035, MGT9, AT5G40680, AGL26,
RD21A, NHX5, AT2G26240, AT5G56220, MYB69, SIB1, AT1G65210, AT5G35805, OS9, AT3G30724, AT2G31902, SSL1, MYB73, PIN1AT, AT5G40348, AT4G25845, AT5G13340, AT5G58540, AT4G15150, RTFL6, AT5G40690, AT3G43141, PUB8, ENP, BARS1,
AT5G35605, AT1G20970, AT4G08280, AT5G50801, WOX7, PCFS4, AT1G42620, AT2G20620, AT2G22155, AT1G77460, AT2G04250, AT5G53090, AFH1, AT3G27970, TFIIS, PAE2, AT3G43444, NGA2, Hsp81.4, AT4G03030, AT3G45850, CYP89A2, AT1G54700, PMT1, MEE18,
NTL8, AT3G18700, AT2G21780, AT4G10210, AT3G06340, DEL2, AT3G49040, HDG2, BRS1, AT2G27080, AT1G61105, AT1G36675, AT5G33303, RUG3, SC3, AT5G45880, AT5G52882, AT5G10235, AT2G31271, SYP32, AT3G44580, HCF164, AT5G02920, AT5G52815, AT4G12360,
ABCB24, AT5G61605, CUL2, AT1G02610, CESA6, DFR, AT4G20830, SULTR4;2, AT2G47120, AT3G22968, AT1G67000, AT3G47490, AT5G65207, AT5G39010, AT2G19790, AT4G00920, AT4G33700, AT4G19670, AT2G02780, MYB305, AT2G19060, BCB, AT2G46230, GATA12, AT1G73430,
GSTU6, AT2G01667, AT1G47860, PRP40B, AT1G07135, NAC100, AT5G08270, WRKY49, SIP2;1, AT1G71695, AGL97, CBL9, AT3G52990, BBX14, AT4G21213, CYP711A1, RS31, AT1G64385, MYB14, MYB117, MYB113, AT1G36925, AT3G11110, STK, SCRL8,
AT5G53815, AT4G11020, AT1G43667, AT3G43526, bZIP2, AT3G43420, AT3G45275, AT3G21310, AT2G14730, AT5G14840, DOF2, SKIP2, AT2G07635, NAC071, AT5G03990, AT1G37020, AT1G77992, AT5G60380, LBD18, AT5G50090, AT3G25727, AT2G46375, IM, AT1G18980, AT4G04100,
AT3G44060, AT1G49490, AT1G62790, APC2, AT3G29786, AT1G62835, AT5G54030, AT3G01410, MYB61, IAA10, AT5G54620, AT2G04045, AT1G14686, AT1G23390, AT1G57670, CER1, AT4G37920, IDH1, AT1G77660, AT5G35332, PUP5, AT4G11350, TUBG1, AT1G62450, AT1G48280,
AT5G53590, AT2G29840, IAA13, AT4G09930, RNR2B, YSL5, AT4G04547, EARLI1, AT5G14230, AT3G54100, AT3G24130, AT4G34170, AT5G24430, AT2G04920, TBP1, AT2G07150, AT2G21420, CDSP32, ALMT1, ACT8, AT2G32295, ACD6, AT4G36945, BPA1, AT1G07970,
CYP71B11, LTL1, MYB72, SPT16, AT3G30145, AT5G52150, AT2G19300, AT1G72800, AT5G58400, AT1G24068, AT3G03456, AT5G65130, AT1G20590, AT3G45560, CYP81D8, NMNAT, MTPB1, AT5G38840, TTN5, GT18, AT5G64320, AUX1, SCRL12, AT4G08076, AKR4C11,
AT1G16020, AT5G57910, CID7, FRI, CMPG2, AT4G08025, SMB, LCR71, AT3G42900, MYB1, CYP714A2, HHP1, EMB1025, AT5G66650, AT5G17190, AT5G20120, AT1G42570, HA4, AT3G53010, CCL, AT1G25300, AT1G26590, AT3G25910, AT4G01671, AT4G02170,
IQD25, RWA4, OBP1, EMB2730, AT1G02710, GRP17, AT1G41740, RTFL21, UBP4, AT1G50880, AT2G23790, AT4G17850, AT3G50337, AT2G07780, AT1G09483, CERK1, HR1, SAMC2, CYP81D3, AT1G02074, MTSSB, AT2G12540, CAT1, AT4G14380, AT1G53543,
RBE, AT2G12720, GRP4, AT1G44075, AT3G01322, AT4G17800, AT2G10500, AT2G45840, VIM4, MOS7, GATA27, NUDT8, GolS10, MSRB3, AT1G51250, AT3G09160, AT4G36520, AT3G44810, EXPA19, AT4G38030, AT3G17350, AT1G74300, AT4G30880, AT1G20310, AAP3,
HRB1, NP2, RAP2.10, CPL3, AT1G13930, AT5G16567, MC4, AT4G02800, NRPC2, AT3G11150, AT2G10020, IPT5, ABCI18, AT1G25550, AT2G04820, AT1G14910, AT5G61997, AT2G38480, AT5G23890, AT2G34040, AT5G13310, TRE1, ATM2, AT4G06652, AT4G01410,
OFP15, AT1G21730, AT5G28664, SARK, AT3G19370, HAT22, AT1G21200, SWEET6, AT3G06410, AT4G23205, AT3G45180, AT3G15470, AT3G06840, AT5G23550, SON1, AT2G07460, AT2G44220, PGGT-I, AT3G29032, AT5G28140, AT5G40860, AT1G08870, AT1G21300, AT5G36226, OEP16-1,
SNRK2.5, KAT1, CPC, AT1G03610, AT2G17115, HB-12, SCL14, WRKY57, AT1G34200, CR88, AT1G61840, AT3G01300, XTH1, AT5G26730, AT1G61065, AT4G15160, AT2G39390, AT3G48235, AT5G23180, AT3G52470, GILP, AT3G02480, GDPD2, AT5G51910, WIP2,
TUA5, PRA1.B3, AT1G23100, AT3G29800, AT4G09560, AT4G03876, AT5G34840, AT5G35510, PTAC12, AT2G01580, PHB2, AT1G21525, SGR5, PHT1;4, AT2G12650, AT3G60110, SHT, WRKY14, TCP8, AT3G53820, AT1G17345, AT3G20898, AT1G67060, AT2G07185, UGT73B2,
U49.1, BCA4, AT2G13116, AT1G28090, ACD2, XTH18, ARPC3, AT3G57400, TUB9, AT3G11860, AT4G13330, AT1G63480, PERK2, AT1G11620, OBE2, GRP18, SCPL13, AT1G24530, AT5G44150, AT5G20430, AT1G53560, SBT5.4, PCS1, ACA8, AT3G50665,
AT2G44340, AT5G60470, AT5G17233, UGT84A2, CYP96A15, UGT85A1, AT4G10080, AT2G34310, AT5G64120, AOX1A, SYP23, ORP3C, AT1G18770, AT5G26670, HPR3, AT5G22044, TPX2, AT5G44660, LARP6a, AT3G51870, EMB2296, NAC076, AT5G03220, IQD27, AT3G23180,
BLH4, ABCB12, NIP1, AT4G04392, AT2G19410, AT3G30733, MYB81, AK-HSDH II, AT3G05620, AT2G19090, AT1G29110, PUM11, AT2G20210, AT5G28920, AT4G33310, AT5G42720, TBL7, AT5G04386, PHOS34, AT1G70820, TIM23-3, AT5G03110, AT2G43440, FLA18, AT2G04790,
FMO GS-OX5, AT4G37570, AT2G03970, AT3G42130, AT5G47940, ATS2, AT3G30839, AT3G45210, AT1G72080, AT1G09550, AT3G14185, AT1G29080, HMA4, AT3G51220, UGT74E2, WRKY35, AT1G55270, AT4G37950, AT2G20619, AT5G61345, AT4G29020, AT5G28560, CYP702A7P, FKBP15-1, AT1G65483,
AT2G17305, AT1G78480, AT1G10150, AT2G10870, MIR405a, GH9A4, UGT73C6, AT1G47655, PLDGAMMA1, NS2, MIR167d, AT3G22160, AT2G34610, AT1G67325, MIR2111a, AT4G06579, AT2G14010, HIPP20, AT4G28690, AT3G61900, NAC038, AT1G03070, ABCG12, NAC042, AT1G51380,
AT4G17900, AT5G10750, AT1G30680, KCO2, AT3G33166, AT2G46690, AT5G12950, AT1G16230, AT1G32045, AT2G01330, GRF5, KOR2, AT4G03923, LPA1, PIL2, SAC51, AT2G36210, AT4G02690, AT3G19540, AT3G45990, KNAT1, AT3G30390, ATB' BETA, RTFL17, AT5G44300,
AT5G08580, AT2G03291, AT5G35830, AT4G21060, CXIP2, AT1G29630, OTP51, UMAMIT37, KUOX1, MEE8, AT4G29750, AT1G18390, AT5G36223, AT4G08400, AT2G14060, AT4G20200, AT1G29090, GulLO3, AT4G35510, AT1G80500, AT5G17350, CPR5, AT2G19825, AT3G21933, CDG1,
CRK13, AT3G23960, AT3G07510, RTFL5, AT5G38100, AT1G56420, AT3G11780, AT5G59732, AT5G43405, ANNAT7, AT1G22065, AT3G51410, NAC101, FMO GS-OX1, WAK1, AT4G18850, AT2G34890, ORTHL, AT4G06648, AT2G23230, GSTF14, AT1G50780, PAB5, AT1G03982, AT4G28005,
AT1G32260, AT4G15056, AT3G22410, AT3G10980, AT1G36680, IRX15, AT3G51440, GAUT1, DOF6, AT2G05680, AT4G04750, AT1G32390, AT1G26730, AT3G54804, GLTP1, CRLK1, AT5G49900, ARV1, ASPG1, AT1G23300, AGP21, AT1G25230, AAP2, MYB93, AT1G54620,
Haspin, AT3G60897, AT1G03103, AT4G34450, AT1G28815, AT1G72200, AtMYB103, AT4G33070, PARP1, TPR13, AT3G02790, XCT, AT1G78420, AT1G69430, AT4G15610, AT4G07496, AT1G46192, AT3G17160, AT1G35690, AT2G29820, AT5G54930, VAR3, AT5G22890, CAM6, AT4G29790,
AT3G43970, DER2.2, AT1G75150, IBR1, CYCB1;3, MYB55, AT1G61900, AT5G46910, AT2G27395, EMB1467, IAA2, AT5G27505, GATA29, LCR75, AT2G35910, AT1G66210, AT2G07510, AT2G05812, ARI9, AT3G50710, CYP81F3, CSLA02, AT3G31920, mtLPD2, CSLA01,
AT1G02590, AT1G09794, AT2G28625, AT5G55950, AT1G63720, AT1G19010, RKD3, NRT2.4, PUB9, EXT4, AT4G35030, AT4G29250, EC1.1, AT1G10310, AT1G10140, AT2G15345, DPMS2, AT5G55100, AT5G03700, AT3G27390, CYP5, AT5G52067, AT5G63170, AT4G03695, MYB64,
AT1G69818, NIA1, KCS8, LCR63, AT1G42300, MIR396a, AT3G61480, AT3G09060, AT1G50732, JAL22, NF-YA9, AT4G07380, SWN, AT4G08945, AT1G61750, NUDT4, AT5G46900, ERF1, AT5G57785, AT5G28610, AT4G12500, AT5G47020, GSA1, AT3G21215, AT2G25482,
AT5G34780, NEK6, GSTU20, AT5G43401, IQD31, ARPN, AT4G31030, ATPI4K ALPHA, AT5G11970, PRXR1, AT4G09462, AAE16, AT5G43520, CDPK2, MSL6, ABCG4, AT5G46160, AT4G18630, AT1G58010, AT5G45990, SPP, AT1G36185, AT1G04040, AT1G51030, ACA6,
GA1, AT3G19440, ATTPPA, AT1G47435, AT3G59200, SCL33, AT1G52680, AT5G43015, AT2G22750, XLG3, AT2G07730, RHD4, VSR6, LUL1, DAZ2, AT3G27480, AT1G62370, AT2G04360, AT5G65170, KAT5, scpl38, AT1G78210, AT3G42820, AT2G28620, MIR823,
AT1G44050, AT2G15815, AT2G42030, AT5G19880, AT3G30245, OXP1, AT1G06149, P58IPK, AT1G15370, AT4G30090, AT1G60545, AT2G20420, CYP705A8, AT5G46780, AT3G02220, AT5G67050, AT3G10912, DND1, GA20OX4, MAPKKK15, AT1G58400, BDG1, AT1G69825, AT1G14210, PRE1,
Erv1, AT1G62760, AT3G30836, AT3G44870, AT3G42450, FMO1, AT3G05160, AT3G61980, AT5G51520, AT1G34470, ECT8, CPN10, GRIK1, AT2G16250, AT5G62280, PDF1.4, AT3G23370, GA20OX1, AT4G22640, AT3G19045, AT2G17442, DREB2B, TSA1, AT4G17000, AT5G45690
